# FOXN4 (forkhead box N4)

Organism: Homo sapiens
Source: ChEA3 tissue library, lymphatic
Content: genes co-expressed with the factor in samples of this tissue

Co-expressed genes (300):
AKR1B1P6, BMS1P19, AF238380.8, USP17L15, DUSP21, OR8D4, CNOT4P1, KRTAP8-1, AK4P5, RP11-480O10.2, RP11-570J4.2, SLC9A3P2, MTND3P6, NEK4P3, MTATP6P4, IPMKP1, RP5-1053E7.3, CYP2C59P, PRR23B, KLF18, OR11N1P, C16orf78, RP3-455H14.1, PIGFP1, NF1P7,
PGBD4P2, NEK4P2, AC254952.1, ZNF735, RP11-313I2.10, NCOR1P3, TRIM64C, RP11-555H23.1, LL22NC03-22A12.12, KNOP1P5, COX6A1P3, RP11-74D3.2, DPRXP5, SLC25A6P4, RP11-417D4.1, KRTAP9-9, SLC25A20P1, ADAM20P3, DUX4L29, FGFR3P5, RP11-267D19.2, FAM231A, RP11-432M8.9, BAK1P2, OR6C7P,
DUX4L46, MTCO3P4, RP11-521C20.1, CICP20, KRT8P1, MED15P7, RP11-751K21.1, OR2A3P, DUX4L19, SAA3P, RP11-322E11.1, RP11-52M17.1, RP11-414H17.2, KRT18P3, LIM2, RP5-1119A7.11, MTND4P2, RP11-158I3.1, RFC5P1, MLNR, HMGN2P24, RFPL4AP7, RP11-302F12.2, CNGA2, EIF4BP8,
FAM231C, HSPE1P8, ACTG1P13, MTCO2P8, UBE2WP1, SNRPEP3, BCRP6, PABPC1P8, AC098831.4, NUTF2P4, PRR32, MTATP6P16, RP11-754I20.1, RP11-119H12.5, GLT6D1, DUXAP3, PPP1R26P4, RP11-363G10.3, BPIFB4, RP11-972L6.2, RP11-747H12.7, CCNQP1, HNRNPA3P16, MTCO3P28, IGLVIVOR22-2,
NPM1P30, ARMC8P1, CCNYL3, NDUFAF4P2, DRD5P2, ATP5MC1P6, RP11-58K22.2, RP13-39P12.2, RP11-446P9.1, RP5-934G17.6, PABPC1P13, UQCRC2P1, AP001187.11, RIIAD1, OR7E36P, KRTAP10-5, RP11-2C24.5, RNF17, RP5-1174J21.2, OR13J1, RP3-445O10.1, PSMC1P6, RPL36AP6, CH507-254M2.5, ATP5MFP3,
RP11-131O15.2, CTBP2P7, METTL24, CTD-2410N18.1, RP11-379F4.1, ZSCAN5DP, RPL23AP36, RP5-854E16.2, GYG1P2, RP11-566F5.2, RP11-410C4.1, RPS3AP50, RP11-550C4.4, TRIM51CP, CAMKV, RP11-326L17.1, RSPH6A, RP11-479F13.1, AC254788.1, ZNF474, LGI3, DUX4L26, RP11-342M1.6, GSTA5, TTC9B,
RP11-428G5.1, RP11-738O11.13, CDC37P1, ZNF602P, RP11-247I13.3, MRPL42P6, RP11-244K5.6, RP11-305L7.5, AC026271.5, WFDC13, DHH, RP11-536P16.2, ST13P16, RP11-10F11.2, EIF4E2P2, NUTM2HP, ABC7-42391500H16.4, CTAGE10P, SLC22A8, NUTF2P2, TOPAZ1, RP4-560B9.6, AC008065.1, AC068137.13, CYP4Z1,
OR7E83P, CTD-2224J9.7, AC092106.1, AC005237.2, LMX1A, RP11-851M3.1, AC104843.4, RP11-267J23.4, RP11-272G22.2, RP11-412B14.2, RP11-690C23.5, AC208162.1, AC225828.1, AC254847.1, ARSH, PRR25, CH25H, PDZPH1P, RP11-641C17.1, PPL, RP11-167N4.4, LA16C-60G3.8, CPO, RP11-54C4.2, ARL2BPP10,
RP4-673D20.6, RP11-553D4.2, TMPRSS11F, KLK15, RPL7P31, CLNS1AP1, LRRC3C, AC005300.5, CAP1P2, RPL24P8, DNAJA1P5, GLDCP1, RP11-561N12.6, R3HDML, AC009362.2, DNM1P34, RP11-254A17.1, METTL8P1, XXYAC-YRM2136_A.2, PPP1R1A, FAM90A25P, CTD-3214H19.16, ACKR3, DPT, ST13P10,
SCARA5, RP11-107P7.6, AMD1P2, REXO1L12P, PRDM6, OTP, KCTD9P4, RP11-443F16.1, RP11-560I19.2, RFX2, CTD-2213F21.1, CATSPERT, SRRM4, HR, PIEZO1P2, PDHA1P1, RP11-269C4.1, RPS26P4, CH507-254M2.4, DUOXA1, RP11-989E6.11, OR2Z1, CLCN1, IFT43, GOLGA6L2,
GGT8P, BTF3P4, GLULP3, PAMR1, MATN4, GADD45B, SLC25A25, CSRNP1, RPE65, RPL32P28, F10, MYOC, CXXC1P1, LTC4S, SAXO2, PKDREJ, TBX15, RP11-734J24.1, FSTL3, RP5-1056L3.3, FAM204BP, PRRT2, HRC, CDC27P1, ZDHHC11B,
CFD, GNAT1, ATF4, RP1-128O3.6, USP17L2, BRD9P2, TEAD3, CT476828.20, NFIL3, KB-67B5.12, XXBAC-B444P24.10, CACNA1H, TPT1P1, AC002553.4, MT1X, DDIT3, TMCO5A, REM1, PIGZ, AE000660.4, RPS6P7, MGP, CLUHP4, KCNJ12, AC116050.1
